# histone H3K18 acetyltransferase activity

Organism: Rattus norvegicus
Source: Gene Ontology annotations
Aspect: molecular function
Evidence codes: ISO sequence orthology; ISS sequence or structural similarity

Catalysis of the reaction: acetyl-CoA + histone H3 L-lysine (position 18) = CoA + histone H3 N6-acetyl-L-lysine (position 18).

Genes annotated directly (3):
- Kat2a (lysine acetyltransferase 2A): enables, ISO
- Ep300 (EP300 lysine acetyltransferase): enables, ISO
- Crebbp (CREB binding lysine acetyltransferase): enables, ISS; ISO

Identifier: GO:0043993
Synonyms: histone acetylase activity (H3-K18 specific); histone acetyltransferase activity (H3-K18 specific); histone H3-K18 acetyltransferase activity; histone lysine N-acetyltransferase activity (H3-K18 specific)
Parent terms: is a histone H3 acetyltransferase activity
